mmu-miR-708-5p
Mus musculus, DIANA-TarBase v9

Targets supported by HITS-CLIP (642):
Fpgs, Cdc37l1, B4galt3, Mia2, Pctp, Ppp3cb, Trp53bp2, Tbrg1, Pepd, Tor2a, Setx, Tut4, Smad5, Fga, Pigp, Nbr1, Pura, Cgnl1, Uhmk1, Actb, Edem1, Eif5, Foxj3, Cbs, Clpx,
Usp4, Ehd3, C2cd2l, Marchf6, Crat, Zranb1, Usp8, Mapk9, Ints8, Rps5, Rc3h2, Eps15, Zc3h10, Dtymk, Atp2b4, Mycbp2, Tmem256, Phaf1, Kcna1, Zfp91, Rrbp1, Itga9, Dip2b, Rapgef4, Med13,
Net1, Nr6a1, Nos3, Zfp236, Rab11fip1, Scn3a, Slc25a42, Gm20708, Dazap2, Vwf, Cpe, Ccnt1, Sf1, Gne, Nr1h3, Slc25a20, Kctd5, Stk35, Vps28, Synrg, Fat3, Ppargc1b, Pgs1, Ces1g, Ptprz1,
Lrrc28, Tjp1, Derl2, Nckap1, Adhfe1, Herc2, Txndc11, Mtarc2, Serpinf2, Lrp1, Atosa, Cdc40, Arl5b, Chd3, Med1, Gtf3c1, Kif1b, Nnat, Ercc3, Ube4a, Mindy3, Trip12, Wnk1, Cep350, Hmgcs2,
Snf8, Kcmf1, Ppp6r1, Stmn2, Ikbkb, Pten, Eea1, Tmem59, Abcg8, Poldip2, Dap3, Hes1, Minpp1, Zswim8, Ube3c, Zranb2, Tdo2, Ido2, Idh1, Atxn1, Tnrc6b, Entpd5, Slc25a1, Lims2, Dicer1,
Herpud1, Acbd3, Gcgr, Crls1, Tiprl, Ablim3, Zbed6, Zbtb24, Noct, Mapk3, Sds, Crem, Spart, Snap91, Abca1, Dync1h1, Stab2, Abcb6, Lnpep, Aldh1l1, Exoc4, Dcaf8, Slc6a13, Gatd1, Cdip1,
Arhgef12, Pros1, Snap25, Nol7, Slc39a14, Sorl1, Pdia6, Slc30a9, Gapvd1, Msn, Rap1gds1, Gpld1, Gid4, Adam10, Tmt1b, Eif4ebp2, Slc40a1, Gde1, Nipa1, F8, Dhx29, Map2, Notch2, Ly6e, Pls3,
Ezh2, Ylpm1, Tpra1, Tcf12, Bptf, Dalrd3, Pik3r1, Cox15, Gnpat, Jup, Csde1, H1f2, Pgrmc2, Sec16a, C9orf72, Plxnb1, Hnrnpd, Lamp2, Smap2, Eno2, Ank3, Cltc, Serpina3n, Col3a1, Hp1bp3,
Slc22a17, Mtpap, Brd2, Pum2, Cd2ap, Zfyve26, Dynll2, Rnf185, Cplx1, Anp32e, Cmtm8, Mtmr3, Foxk1, Adgre4, Rabl3, Hsd17b4, Acsl4, Shmt2, Tacc2, Sec24c, Il4ra, Adipor2, Klhl32, Btg2, Stk25,
Trim33, Gmfb, Hycc2, Kmt5b, Zfp598, Abcb11, Lonp1, Cdh8, Klhl7, Lbp, Cp, Tmem258, Hipk1, Psma5, Ints3, Pigs, Sema4g, Kif1a, Fosb, Prkcb, Acmsd, Tedc2, Ppp2ca, Suds3, Hsp90ab1,
Tgfb1i1, H13, C1galt1c1, F5, Dgat2, Rab11a, Plec, Trps1, Lypla1, Sec16b, Aqp11, Son, Umps, Clic4, Tsc1, Clptm1, Abhd17b, Abhd14b, Marf1, Ppp2r2a, Arhgap11a, C8b, Dyrk1a, Ppara, Pef1,
Nln, Eif2s3y, Ryr2, Osgin1, Alcam, Rnf38, Chd8, Atp6v1a, Pcx, Nrbp1, Zfp217, Sptan1, Enpp1, Sptbn1, Hspa9, Socs3, Fgl1, Btf3, Cnep1r1, Trp53, Usp48, Aqp9, Sh3pxd2b, Baz1b, Ptk2,
Paip1, Jund, Bhlhe40, Hivep2, Nucleolin, Ell, Kdm4c, Ap2a2, Vtn, Arg1, Cps1, Snrnp200, Fmnl2, Xkr6, Tmod2, Tcn2, Stard10, Pbrm1, Golgb1, Serpinf1, Pccb, G3bp2, Nfasc, Rnf13, Srrm2,
Ikzf4, Ecsit, Hmgcr, Ppp3ca, Prox1, Tns1, Cyp7b1, Fchsd2, Cstf3, Rai1, Hnf1b, Ctcf, Cyfip2, Slc22a1, Rela, Dctn1, Mpst, Pgrmc1, Acsf3, Calr, Gabra1, Pabpc1, Aff3, Eif3f, Atxn2,
Zfp148, Sil1, Cmah, Xbp1, Pex5, Rpn1, Gldc, Celf1, Tfap4, Vps54, Sel1l, Nos1ap, Cpn1, Atp1a1, Pdcd4, Robo2, Tbpl1, Twf1, Csnk2a2, Tmpo, Vps13c, Col18a1, Kpna4, Sbno1, Tspyl1,
Bltp1, Ahdc1, Nfib, Ranbp10, Fn3krp, Grin2b, Klhl9, Pex6, Tln1, Itpkb, Kdm3b, Hnf4a, Gphn, Arrdc3, Nkiras1, Neto1, Efemp2, Aak1, Sdha, Trp53inp2, Pdia5, Prrc2c, Krit1, Hsf2, BC005537,
Psmc5, Capn1, Dram2, Trak1, Ptprb, Top3a, Pyurf, Depdc7, Hdlbp, Ankfy1, Eloa, Pygb, Cars1, Prpf8, Psmb2, Slc38a4, Gckr, Ergic3, Yeats2, Prkag2, Enpp2, Sepsecs, Tgs1, Sparcl1, Ctsb,
Qdpr, Sipa1l1, Btbd3, Flnb, Cebpa, Dpyd, Stag2, Nampt, Usp24, Cideb, Lpin2, Ganab, Pex12, Copb2, Ythdf2, Etfdh, Rap1b, Sertad2, Ntrk2, Copg1, Pnpla6, Fam43a, Mmaa, Spry4, Sult1d1,
Kcnma1, Cyp2e1, Ccnt2, Rab35, Tent5c, Smarca2, Zfp638, Morf4l2, Efcab14, Slc25a12, Glce, Csmd2, Osbpl6, Dip2c, Tkfc, Lrrc58, Grm5, Bmpr1a, Hic1, Kantr, Hectd1, Utp3, Ptprk, Psmd13, Tut7,
Got1, Ttc39b, Hcfc2, Qki, Gsk3a, Mapk14, Psme3, Kat5, Gtf3c4, Mmadhc, Rusc1, Fam193a, Ugcg, Dnajb12, Ankrd44, Bbip1, Map1b, Ythdf3, Tpr, Pdk2, Rnd3, Cdkal1, Yipf6, Ctnnd1, Cpeb2,
Rsl1d1, Nr3c2, Cald1, Stim2, Dnmt3a, Fbxl5, Hexim1, Bag6, Bcl6, Eif4g1, Aadac, Apob, Agtpbp1, Huwe1, Zfp281, Tor1aip1, Nsrp1, Abhd2, Rrn3, Slc31a2, Bltp3b, Grik2, Iqgap3, Exph5, Phlpp1,
Coq8a, Eef1a1, Trrap, Slc25a39, Slc27a5, Pdia3, Alas1, Chd4, Ascc3, Sec14l2, Rtn3, Ftcd, Tti1, Slc25a13, Uqcrc1, C1galt1, Arhgap35, Gnas, Pcnx3, Egln1, Ehd1, Kmo, Rbm25, Bltp2, Arhgap23,
Gmps, Man2a1, Arhgef10l, Calu, Hipk3, Got2, Gigyf2, Ptgr3, Ephx1, Gk, Acbd5, Ipo5, Erc1, Txnl1, Lpcat1, Fat1, Man1a, Hgfac, Pygl, Isoc1, Phldb2, Crnkl1, Pdlim5, Dusp1, Wdr45b,
Slc4a4, Kcna2, Dag1, Atg9a, Fstl1, Ahcyl2, Eif4g2, Tomm70a, Ddx5, Fkbp15, Ak2, Pias4, Thoc1, Csnk1a1, Syn2, Upp2, Ddb1, Kcnk3, Ice2, Unc13c, Postn, Mtdh, Ank2, Glis2, Gnb1,
Uba6, Gtf3c2, Zfhx4, Fyttd1, Tk1, Mcfd2, Ndrg2, Tuba4a, Ckap5, Myo1e, Dnajc10, Cep85l, Ip6k1, Nelfa, Ankrd17, Errfi1, Myt1l, Zmiz1, Plp1, Xpo5, Atp2a2, Paqr9, Stub1, Arhgef19, Irf2,
Pum1, Myo18a, Ssbp3, Ube2j1, Luzp1, Smg1, Uqcrc2, Tab2, Wdfy3, Stxbp1, Ubr4, Vps13b, Aars1, Trib1, Mical3, Acly, Dnmbp
